Phenotype: chemical compound accumulation: decreased (ubiquinones)
Species: Saccharomyces cerevisiae S288C
Database: Saccharomyces Genome Database phenotype annotations
Parent terms: is a chemical compound accumulation: decreased

Genes whose perturbation gives this phenotype (2):
- HFD1 (hexadecenal dehydrogenase): null, systematic mutation set PMID:27693056; null, classical genetics, loss of coenzyme Q (ubiquinone) and its early mitochondrial precursor, polyprenyl-4-hydroxybenzoate PMID:34362905
- COQ8 (protein kinase COQ8): reduction of function, classical genetics PMID:18319072
